GO term: substance P receptor binding
Species: Homo sapiens
Database: Gene Ontology annotations
Description: Binding to a substance P receptor.
Identifier: GO:0031835
Synonyms: neurokinin-1 receptor binding
Parent terms: is a neurokinin receptor binding
Aspect: molecular function
Evidence codes: IBA biological aspect of ancestor; IEA electronic annotation; IPI physical interaction

Genes annotated directly (2):
- TAC1 (tachykinin precursor 1): enables, IPI with TACR1 PMID:12716968; IBA; IEA
- TAC4 (tachykinin precursor 4): enables, IPI with TACR1 PMID:12716968; IBA
